Pathway: Ficolins bind to repetitive carbohydrate structures on the target cell surface
Species: Rattus norvegicus
Database: Reactome, Enrichment Map gene sets
Identifier: R-RNO-2855086.1
Note: members projected from human orthologs

Genes (4):
- Fcna (ficolin A)
- Fcnb (ficolin B)
- Masp1 (MBL associated serine protease 1)
- Masp2 (MBL associated serine protease 2)
